Organism: Homo sapiens
Source: ChEA3, Enrichr query co-occurrence library
Content: the 300 genes that most often appear with the factor in gene lists submitted for enrichment analysis

Co-occurring genes (299):
SRCAP, NCOA3, HOOK2, PPP1R15A, FOSL2, ASXL1, JUN, POLR1G, EGR1, PCIF1, BCL9L, LMNA, DNPEP, OSER1, PRNP, LRIG1, DDR2, FBRS, TRAF3, HHAT, NOTCH1, FOS, NCOR2, MYC, ZFP36L1,
ERRFI1, SMAD3, PDLIM7, PXDN, PCNX3, EPRS1, KMT2B, PLEC, ZMIZ1, MMP9, CEBPB, ATXN2L, PTPN1, TRIB1, NCOA5, STAT1, GNPDA1, GMEB2, NEURL1, CIC, ANKRD11, ZSWIM8, BHLHE40, SBNO2, TUBGCP6,
BRD2, SPEN, SRRT, PKN1, DGKD, CPEB4, JUNB, INO80, TRRAP, IRF1, SRRM2, SEC16A, FURIN, HDAC7, CHD6, MYH9, PDPK1, HELZ2, PFKFB3, NFKB1, DNMT1, H2AX, FASN, PPRC1, DNAJB4,
FRYL, FANCA, EFNA2, SPRED2, DDIT4, STIP1, GLS2, NXF1, TRPC4AP, AURKB, PLTP, DUSP12, MEF2D, MELTF, NDRG1, MED15, ZBTB40, PITRM1, TSC2, SERPINB8, CDKN1A, SETD1A, CREB5, DHX8, PGAP3,
SNAPC4, DIDO1, TNFAIP3, POLR2A, KLF6, KDM6B, GIGYF1, TUFT1, CEP250, ACOD1, TYK2, PSMD3, CTIF, DOT1L, SOX4, NFKB2, KHDC4, CTDSP1, CTSA, VSIG2, ZBTB17, RPTOR, CDK12, TMEM259, AHNAK,
MAFB, SLC1A5, SPHK2, ZFHX3, KCNH4, ZMYND8, UBR4, SEC24C, EP300, SLC2A4RG, TPD52L2, ACTN1, SLC12A5, FAM193B, GADD45B, WSB1, ATF4, MAPK8IP3, EHD1, SPRY4, RBM39, RARA, ID1, PPP1R12C, MRPS12,
MIDN, PACS1, PRXL2A, STAT3, UCKL1, PRKCSH, PDE4A, MRTFA, ZGPAT, SH2B1, ICAM1, KAT5, CCDC86, CTDSP2, ABCA7, CREBBP, SMARCA4, QRICH1, RPS6KA4, JAZF1, SLC35H1, LENG8, MED16, SON, ITM2C,
DENND4B, LAMA5, LRCH4, UPF1, B3GNT2, EIF4G1, SF3B1, MYO9B, C2CD2L, NCOA1, KHSRP, BAZ2A, RAVER1, IL6ST, RUNX1, MAP4, SLC7A6, ELL, ZSWIM3, RTEL1, ZNF512B, FTH1, KIF3B, HIPK1, CENATAC,
EGR2, BCL6, ITPR3, SMAD7, NOTCH2, MCM2, TTYH3, PLK1, CITED2, CPNE1, MAP4K5, RNASE12, PLAGL2, KLF10, ADA, TM9SF4, ARID1A, TNRC18, ZMIZ2, NR3C1, STMN3, COLEC11, ATP2B4, CLTC, POLR1B,
TNFRSF14, BABAM2, FGFR1, DPAGT1, USP36, ZC3H3, JAK2, ULK1, ARFRP1, SZT2, TCF7L1, IKZF3, FOSL1, RELA, GPR137, ZSWIM1, ARFGAP3, ENO1, HYOU1, SQSTM1, PTGER4, PRDM2, IER2, FADS3, BCL2L1,
GNAS, NCKIPSD, FOXO3, CELSR1, DUSP5, GRK6, ATG16L1, ETFA, POLR2E, PIK3R1, MAP3K8, PLCB3, TNIP1, REXO1, CRTC2, TBC1D10B, CYTH2, MRPS7, PPIF, ABCB1, DHX15, TNC, IRS2, MRPL4, HCFC1,
MKNK2, PHLDA1, MYBBP1A, HEXIM1, REL, DBN1, PMPCA, SERINC3, RERE, HOOK1, NOL6, AKAP13, TAOK2, PKM, AP5Z1, ZC3H18, CIRBP, CCNL2, PRR14, KEAP1, RREB1, NFIL3, AGO2, SOCS1

Transcription factor: ZNF335 (zinc finger protein 335)
